Transcription factor: PKNOX1 (PBX/knotted 1 homeobox 1)
Species: Homo sapiens
Database: ChEA3 tissue library, pancreas
Content: genes co-expressed with the factor in samples of this tissue

Co-expressed genes (300):
LYRM7, VCF2, HIBCH, TXNL1, RP11-586D19.1, GTF2H5, THAP6, ZNHIT3, CEP41, ACOT13, MRPL22, PIGP, MPV17, HEMK2, C22orf39, ELP4, TMEM60, MRPL40, MRPS33, PDHB, NDUFA9, STX8, SMIM8, C17orf75, MRPS14,
CMC2, RAD51C, SSBP2, CCDC32, DHRS7B, TAMM41, MTRES1, SAYSD1, NKAPP1, PIGF, SSBP1, TSLIG1, ATP6V1D, C9orf85, IFT20, COMMD9, TM2D3, SKP1, SUGT1, PIPOX, ZNF585A, NDUFB3, COA3, IFT38, IRAK1BP1,
COMMD1, ACTR3B, WASHC3, BBIP1, CHCHD7, CHURC1, IFT22, EMC4, ATP6V0E1, TRAPPC4, SPC25, ANKRD13C-DT, TIMM22, SPRYD4, NTPCR, PPIL3, LEPROTL1, MRPS18C, EIF2B3, ELOC, COMMD10, SLC25A53, MICOS10, BET1, EIF4E,
ZNG1B, B9D1, C14orf119, TCTN1, MED7, TMEM220, GNG7, MRPL50, NME5, HSCB, DNAJC19, YIPF6, IFT43, WDR5B, APOO, SMIM11B, ELAVL4, NDUFB2, UQCRQ, TERF1, MRPS21, COA5, NDUFA8, IMMP1L, ERVK3-1,
MEIS2, MYT1L, LYRM4, SLC25A26, CTD-2290C23.1, GEMIN6, SMIM7, ZSWIM7, DTWD1, STMP1, MED31, FMC1, NPAP1, ZNF583, CZIB, TMEM17, SS18L2, C2orf76, MRPL48, USE1, DYNLT1, YAE1, MCEE, NUDT9, CYP20A1,
MTIF3, WDR83OS, DLEU1, ENY2, TMEM116, HAX1, POLR2F, SLC25A14, RPL26L1, EEF1AKMT1, BOLA3, SLIRP, MRPS28, MTERF4, LAMTOR5, UNC79, CDC26, RPL17P33, CINP, NIPSNAP3A, AMZ2, RPL23AP82, NDUFV2, SRP19, SCRN3,
TRNT1, NDUFB5, RNF170, ATP5PF, IMMP2L, MPLKIP, MRPL13, ZNF660, TIMMDC1, SCIN, LAMTOR3, LSM3, MRPL51, SPAG16, SWSAP1, TMEM242, TMEM68, CCDC127, NDUFA7, TM2D1, DRC8, UFC1, TMCO1, UQCC5, DHRS4L2,
COPS5, PIN4, NEDD8, ECI2, MKKS, SNRPD1, PHOSPHO2, NDUFA2, MAGOHB, SNU13, UBXN8, RPH3AL, ASB8, RPAIN, RNF8, SLC25A51, EFCAB11, HSBP1, PTGR2, ACTR10, TXNDC15, GSTZ1, DAD1, IAH1, EPHX2,
LYRM2, LYSET, DCTN6, METTL6, COX16, SERTAD4BP, ACYP2, MRPL1, FBXO8, MAGI2, MAP3K13, POP4, SWI5, LRRC74BNL, GALNT8, GON7, UBE3D, ZNF19, NDUFA12, RTCA, MRPS23, MRPS11, ETFDH, SIRT5, TMEM14A,
MTHFD2L, CHAC2, ZNF85, COX14, MRPL57, ZC3H8, DPY30, SDF2, CAMTA1, GET1, TMEM230, CHMP4A, ZNF843, PIGH, DMAC1, RP11-49K24.6, FRA10AC1, C5orf63, IFT25, TEFM, SEM1, ARHGEF9, NPHP1, PAAF1, PBDC1,
TMEM108, MAN1C1, HMGN2P4, TTC39B, RPL31P7, SMIM12, ITGAE, TSTD3P, FAM47E, ORMDL1, POP5, ZNF576, NFU1, NGLY1, UQCR10, CCDC110, AK9, SNX29, NAA20, PPP5D1P, ETFB, RP11-136I14.3, ETFBKMT, RORB, CFAP68,
SRP14, MGST3, PNPLA4, CRYZL1, RBX1, PSMB6, ZBED11, SELENOK, AUH, GEMIN8, CRBN, PRMT2, DECR1, NSUN4, ZNG1A, LIPT1, HSPE1P6, ZNF480, PARK7, DGUOK, NUDCD2, RABL3, FBXO16, HDHD2, ASRGL1
